Organism: Drosophila melanogaster
Source: Gene Ontology annotations
Aspect: molecular function
Evidence codes: IEA electronic annotation; IMP mutant phenotype; ISS sequence or structural similarity

Genes annotated directly (3):
- ash1 (absent, small, or homeotic discs 1): enables, IMP PMID:24004944
- CG4565 (uncharacterized protein): enables, IEA; ISS
- NSD (Nuclear receptor binding SET domain protein): enables, IMP PMID:37176149; IEA

GO term: histone H3K36 dimethyltransferase activity
Catalysis of the reaction: L-lysyl36-[histone H3] + 2 S-adenosyl-L-methionine = 2 H+ + N6,N6-dimethyl-L-lysyl36-[histone H3] + 2 S-adenosyl-L-homocysteine. This reaction is the successive addition of two methyl groups to the lysine residue at position 36 of histone H3, producing histone H3K36me2.
Identifier: GO:0140954
Synonyms: histone H3K36 dimethylase activity; histone H3K36 mono/dimethylase activity; histone lysine N-dimethyltransferase activity (H3-K36 specific)
Parent terms: is a histone H3K36 methyltransferase activity
